Set: acp1
Organism: Homo sapiens
Source: Harmonizome dataset GeneRIF Biological Term Annotations
Set type: biological term
Association: gene-biological term associations from literature-supported statements describing functions of genes
Measurement: association by literature curation
acid phosphatase 1, soluble. The product of this gene belongs to the phosphotyrosine protein phosphatase family of proteins. It functions as an acid phosphatase and a protein tyrosine phosphatase by hydrolyzing protein tyrosine phosphate to protein tyrosine and orthophosphate. This enzyme also hydrolyzes orthophosphoric monoesters to alcohol and orthophosphate. This gene is genetically polymorphic, and three common alleles segregating at the corresponding locus give rise to six phenotypes. Each allele appears to encode at least two electrophoretically different isozymes, Bf and Bs, which are produced in allele-specific ratios. Multiple alternatively spliced transcript variants encoding distinct isoforms have been identified for this gene. [provided by RefSeq, Aug 2008] (NCBI Entrez Gene Database, 52)

Genes (12):
GLO1, PF4, ADA, PGM1, C3, HP, ACP1, GC, MYCN, AK1, TF, ESD
